RPS24
Homo sapiens, Harmonizome dataset NURSA Protein-Protein Interactions

ribosomal protein S24. Ribosomes, the organelles that catalyze protein synthesis, consist of a small 40S subunit and a large 60S subunit. Together these subunits are composed of 4 RNA species and approximately 80 structurally distinct proteins. This gene encodes a ribosomal protein that is a component of the 40S subunit. The protein belongs to the S24E family of ribosomal proteins. It is located in the cytoplasm. Multiple transcript variants encoding different isoforms have been found for this gene. As is typical for genes encoding ribosomal proteins, there are multiple processed pseudogenes of this gene dispersed through the genome. Mutations in this gene result in Diamond-Blackfan anemia. [provided by RefSeq, Nov 2008] (NCBI Entrez Gene Database, 6229)

Link: http://www.ncbi.nlm.nih.gov/gene/6229
Set type: interacting protein
Association: protein-protein associations by co-occurrence of proteins in complexes recovered using IP-MS
Measurement: protein complex by immuno-precipitation followed by mass spectrometry

Genes (1):
RPL23
